Transcription factor: TSC22D1 (TSC22 domain family member 1)
Species: Homo sapiens
Database: DoRothEA, low-confidence levels D and E
Confidence scale: A (highest, curated) to E (lowest, predicted from motifs or co-expression)

Confidence E, negative mode of regulation (233):
IMMP2L, RYBP, EPS8, BAK1, FKBP15, LARGE1, TMTC1, SH3BGRL, TCEAL1, S1PR1, EGR3, JAM3, FNBP1L, FHL5, ZMYND11, ITPR1, SYTL4, CYB561, CSK, ZNF394, HRC, CEBPD, AKAP12, GABARAPL2, KLF4,
KLHL23, SCAPER, NEGR1, DDX24, ZNF548, ZNF331, SSBP3, DGAT2, TPST2, CYP4B1, DGCR8, RBM24, PARD3, ARHGEF25, MEF2D, APOD, NUDT22, SOX5, LRRC1, MYH11, ZFP36L1, FOXO3, MXI1, SPRY2, TGFB1I1,
GTPBP3, CDKN1B, GOLGA2, MCAM, KLF9, PDK4, CCDC200, LRCH2, CAB39L, OSGIN2, CAMTA1, SASH1, ERRFI1, NR4A2, NAP1L5, EIF1, USP2, IRF5, CAVIN2, INPP5A, PARD3B, UHRF1, TRAF3, CTBP2, SYNPO2,
KLF6, BTG2, CDKN1C, HEY1, HMGB2, NUDT4, MAGI2, RGCC, AGPAT3, ASPN, PDZRN4, FBXO41, SSBP2, EFHD1, BABAM2, UBE2B, ZEB1, NBEA, CLIP3, CYS1, JADE1, ARHGAP6, COASY, DIXDC1, TOB1,
CBX7, PLCL1, ENPP4, MAMDC2, ORAI2, MRFAP1, WASL, ITPRIP, PDLIM3, APOLD1, TIPARP, CYFIP2, SESN1, PER1, LETM1, PPP1R9A, RAB42, KIFC3, CLIC4, ANTXR2, OMD, SGCB, PLEKHA3, PKIG, NANP,
PNRC1, SPARCL1, ARHGAP30, PALLD, PLEKHG6, LONRF1, CREM, TMEM47, HNRNPLL, STK24, SLC38A12, PHLDA1, RCAN2, SLC7A2, TOR1AIP1, KCNMA1, TSPAN7, MAP1A, PLCB4, GPC4, LMOD1, TMOD1, TSC22D3, TCIM, STXBP6,
SYBU, MED30, MAP2, HEATR3, DIAPH2, AVPI1, SMARCA2, FHL1, ZNF34, ING1, CSRP2, PRKG1, MTUS1, RAI2, CHPT1, ADAMTS1, TRAPPC14, TOB2, SUSD5, FKBP5, ZBTB10, UGP2, AIP, MKNK2, CHPF2,
GADD45G, SERINC1, DCN, PRICKLE2, TNS1, NDFIP1, NEDD9, DUS2, ZFAND5, ARL3, KALRN, TMEM38B, GINM1, RGS2, GNAZ, TWSG1, SOX13, JOSD1, MSRB3, FBXL7, AKT3, CCND3, DYNLT3, BTG1, NR4A1,
SERINC3, TCEAL2, EPHA4, TACC1, PTPRK, SPART, MICALL1, PPP3CC, GRAMD2B, RHOB, PPP1CB, IGFBP3, GABARAPL1, EIF1B, TPM1, FERMT2, ARRDC2, TNS2, RCC2, RHOU, PRKAR2B, CHMP1B, RBPMS2, PPM1B, LTBP1,
HMGN2, ELOVL6, DEPTOR, CNST, CFAP36, TSPAN8, SBDS, IFRD1

Confidence E, positive mode of regulation (1):
- CNP (2',3'-cyclic nucleotide 3' phosphodiesterase)
